Cell type: Eosinophil, Peritoneal cavity
Species: Mus musculus
Database: CellMarker 2.0
Cell Ontology: CL:0000771
Papers: Surface markers of a purified peritoneal eosinophil population from Mesocestoides corti-infected BALB/c male mice. Journal of immunology (Baltimore, Md. : 1950) 1980 (PMID 6153100)
Tissue: Peritoneal cavity
Condition: normal

Marker genes (9):
- Cd8b1 (CD8 subunit beta 1): reported as Lyt-3; experiment (PMID 6153100)
- H2-T3 (histocompatibility 2, T region locus 3): reported as TL; experiment (PMID 6153100)
- Ly6 (lymphocyte antigen 6 complex): experiment (PMID 6153100)
- Cd4 (CD4 antigen): reported as Ly-4; experiment (PMID 6153100)
- Thy1 (thymus cell antigen 1, theta): experiment (PMID 6153100)
- Cd5 (CD5 antigen): reported as Lyt-1; experiment (PMID 6153100)
- Ptprc (protein tyrosine phosphatase receptor type C): reported as Ly-5; experiment (PMID 6153100)
- 7-Ia: experiment (PMID 6153100)
- Cd8a (CD8 subunit alpha): reported as Lyt-2; experiment (PMID 6153100)
